GO term: polyprenal reductase activity
Species: Saccharomyces cerevisiae S288C
Database: Gene Ontology annotations
Description: Catalysis of the reaction: ditrans,polycis-polyprenal+ H+ + NADPH = ditrans,polycis-dolichal+ NADP.
Identifier: GO:0160198
Parent terms: is a oxidoreductase activity, acting on the CH-CH group of donors, NAD or NADP as acceptor
Aspect: molecular function
Evidence codes: IBA biological aspect of ancestor; IDA direct assay; IEA electronic annotation

Genes annotated directly (1):
- DFG10 (putative polyprenol reductase): enables, IDA PMID:38821050; IEA; IBA
